Rchy1
Mus musculus, miEAA, miRTarBase mature

microRNAs (7):
mmu-miR-1195 mmu-miR-1199-5p mmu-miR-139-5p mmu-miR-3082-5p mmu-miR-3089-5p mmu-miR-5135 mmu-miR-759
